Organism: Homo sapiens
Source: Harmonizome dataset HMDB Metabolites of Enzymes
Set type: metabolite
Association: protein-metabolite associations by manual literature curation
Measurement: association by literature curation

Genes (42):
ABHD4, ATP10A, ATP10B, ATP10D, ATP11A, ATP11B, ATP11C, ATP8A1, ATP8A2, ATP8B1, ATP8B2, ATP8B3, ATP8B4, ATP9A, CEPT1, NAPEPLD, PEBP1, PEBP4, PEMT, PISD, PLA2G10, PLA2G12B, PLA2G1B, PLA2G2D, PLA2G2E,
PLA2G2F, PLA2G3, PLA2G4A, PLA2G4B, PLA2G5, PLA2G6, PLD1, PLD2, PLD3, PLD4, PLSCR1, PLSCR2, PLSCR3, PLSCR4, PLSCR5, PLTP, SELENOI

Gene list: PE(16:0/16:0)
Link: http://www.hmdb.ca/metabolites/HMDB08923
